# nuclear chromosome segregation

Organism: Bos taurus
Source: Gene Ontology annotations
Aspect: biological process
Evidence codes: IBA biological aspect of ancestor; IEA electronic annotation; ISS sequence or structural similarity

The process in which genetic material, in the form of nuclear chromosomes, is organized into specific structures and then physically separated and apportioned to two or more sets. Nuclear chromosome segregation begins with the condensation of chromosomes, includes chromosome separation, and ends when chromosomes have completed movement to the spindle poles.

Genes annotated directly (1):
- KLHDC8B (kelch domain containing 8B): involved in, IBA; IEA; ISS

Genes annotated directly: involved in, IEA (4):
ESPL1 SKA1 TTK WAPL

Further genes annotated to more specific terms (148):
- A0A3Q1LIK2
- A0A3Q1LMR9
- A0A3Q1M588
- A0ACM8Q8X2
- ABRAXAS1 (abraxas 1, BRCA1 A complex subunit)
- ABRAXAS2 (abraxas 2, BRISC complex subunit)
- AKAP8 (A-kinase anchoring protein 8)
- AKAP8L (A-kinase anchoring protein 8 like)
- ANKRD53 (ankyrin repeat domain 53)
- ARHGEF10 (Rho guanine nucleotide exchange factor 10)
- AURKB (aurora kinase B)
- BAG6 (BAG cochaperone 6)
- BCCIP (BRCA2 and CDKN1A interacting protein)
- C10H14orf39 (chromosome 10 C14orf39 homolog)
- C3H1orf146 (chromosome 3 C1orf146 homolog)
- CCDC61 (coiled-coil domain containing 61)
- CCNB1 (cyclin B1)
- CDT1 (chromatin licensing and DNA replication factor 1)
- CENPA (centromere protein A)
- CENPE (centromere protein E)
- CENPF (centromere protein F)
- CENPI (centromere protein I)
- CEP57 (centrosomal protein 57)
- CHAMP1 (chromosome alignment maintaining phosphoprotein 1)
- CHEK2 (checkpoint kinase 2)
- CHMP1B (charged multivesicular body protein 1B)
- CHMP3 (charged multivesicular body protein 3)
- CHMP4A (charged multivesicular body protein 4A)
- CHMP4C (charged multivesicular body protein 4C)
- CHMP5 (charged multivesicular body protein 5)
- CHMP6 (charged multivesicular body protein 6)
- CUL3 (cullin 3)
- DCAF13 (DDB1 and CUL4 associated factor 13)
- DIS3L2 (DIS3 like 3'-5' exoribonuclease 2)
- DMC1 (DNA meiotic recombinase 1)
- EML3 (EMAP like 3)
- EML4 (EMAP like 4)
- FANCD2 (FA complementation group D2)
- G3MYU8
- GEM (GTP binding protein overexpressed in skeletal muscle)
- GOLGA2 (golgin A2)
- H3-3A (H3.3 histone A)
- H3-3D (H3.3 histone D)
- H3-4 (H3.4 histone, cluster member)
- H3-5 (H3 histone, family 3C)
- HORMAD1 (HORMA domain containing 1)
- HORMAD2 (HORMA domain containing 2)
- IHO1 (interactor of HORMAD1 1)
- KASH5 (KASH domain containing 5)
- KATNB1 (katanin regulatory subunit B1)
- KIF11 (kinesin family member 11)
- KIF14 (kinesin family member 14)
- KIF18A (kinesin family member 18A)
- KIF18B (kinesin family member 18B)
- KIF22 (kinesin family member 22)
- KIF27 (kinesin family member 27)
- KIF2A (kinesin family member 2A)
- KIF2B (kinesin family member 2B)
- KIF2C (kinesin family member 2C)
- KIF3B (kinesin family member 3B)
- KIF3C (kinesin family member 3C)
- KIF4A (kinesin family member 4A)
- KIFC1 (kinesin family member C1)
- KNL1 (kinetochore scaffold 1)
- KNSTRN (kinetochore localized astrin (SPAG5) binding protein)
- KNTC1 (kinetochore associated 1)
- KPNB1 (karyopherin subunit beta 1)
- LATS1 (large tumor suppressor kinase 1)
- LOC101904477 (ZW10 interactor-like)
- LOC132345077 (G2/mitotic-specific cyclin-B1-like)
- LOC613345 (H3 histone, family 3A-like)
- LOC781224 (H3 histone, family 3A-like)
- LSM14A (LSM14A mRNA processing body assembly factor)
- M1AP (meiosis 1 associated protein)
- MAP10 (microtubule associated protein 10)
- MAP1S (microtubule associated protein 1S)
- MAPRE1 (microtubule associated protein RP/EB family member 1)
- MEI4 (meiotic double-stranded break formation protein 4)
- MEIOC (meiosis specific with coiled-coil domain)
- MIS12 (MIS12 kinetochore complex component)
- MISP (mitotic spindle positioning)
- MSH5 (mutS homolog 5)
- MZT1 (mitotic spindle organizing protein 1)
- NCAPD2 (non-SMC condensin I complex subunit D2)
- NCAPD3 (non-SMC condensin II complex subunit D3)
- NCAPG (non-SMC condensin I complex subunit G)
- NCAPG2 (non-SMC condensin II complex subunit G2)
- NCAPH (non-SMC condensin I complex subunit H)
- NCAPH2 (non-SMC condensin II complex subunit H2)
- NDC80 (NDC80 kinetochore complex component)
- NIPBL (NIPBL cohesin loading factor)
- NSL1 (NSL1 component of MIS12 kinetochore complex)
- NUDC (nuclear distribution C, dynein complex regulator)
- NUP62 (nucleoporin 62)
- NUSAP1 (nucleolar and spindle associated protein 1)
- PHF13 (PHD finger protein 13)
- PLK1 (polo like kinase 1)
- PRICKLE1 (prickle planar cell polarity protein 1)
- PSMC3IP (PSMC3 interacting protein)
- PSRC1 (proline and serine rich coiled-coil 1)
- PTTG1 (PTTG1 regulator of sister chromatid separation, securin)
- RAB24 (RAB24, member RAS oncogene family)
- RACGAP1 (Rac GTPase activating protein 1)
- RAN (RAN, member RAS oncogene family)
- RB1 (RB transcriptional corepressor 1)
- RHOA (ras homolog family member A)
- RNF212B (ring finger protein 212B)
- RRS1 (ribosome biogenesis regulator 1 homolog)
- SACK1D (scaffolding CK1 anchoring protein D)
- SEH1L (SEH1 like nucleoporin)
- SGO1 (shugoshin 1)
- SGO2 (shugoshin 2)
- SHOC1 (shortage in chiasmata 1)
- SIRT7 (sirtuin 7)
- SKA2 (spindle and kinetochore associated complex subunit 2)
- SKA3 (spindle and kinetochore associated complex subunit 3)
- SKP1 (S-phase kinase associated protein 1)
- SMC2 (structural maintenance of chromosomes 2)
- SMC4 (structural maintenance of chromosomes 4)
- SPAG5 (sperm associated antigen 5)
- SPATA22 (spermatogenesis associated 22)
- SPC24 (SPC24 component of NDC80 kinetochore complex)
- SPC25 (SPC25 component of NDC80 kinetochore complex)
- SPDL1 (spindle apparatus coiled-coil protein 1)
- SPICE1 (spindle and centriole associated protein 1)
- STAG1 (STAG1 cohesin complex component)
- STAG2 (STAG2 cohesin complex component)
- SYCE1 (synaptonemal complex central element protein 1)
- SYCE1L (synaptonemal complex central element protein 1 like)
- SYCE3 (synaptonemal complex central element protein 3)
- SYCP1 (synaptonemal complex protein 1)
- TERB1 (telomere repeat binding bouquet formation protein 1)
- TERB2 (telomere repeat binding bouquet formation protein 2)
- TEX11 (testis expressed 11)
- TEX12 (testis expressed 12)
- TEX14 (testis expressed 14, intercellular bridge forming factor)
- TEX15 (testis expressed 15, meiosis and synapsis associated)
- TOP2A (DNA topoisomerase II alpha)
- TPX2 (TPX2 microtubule nucleation factor)
- TRIP13 (thyroid hormone receptor interactor 13)
- TUBG1 (tubulin gamma 1)
- TUBG2 (tubulin gamma 2)
- VPS4A (vacuolar protein sorting 4 homolog A)
- VPS4B (vacuolar protein sorting 4 homolog B)
- WASHC5 (WASH complex subunit 5)
- WRAP73 (WD repeat containing, antisense to TP73)
- ZW10 (zw10 kinetochore protein)
- ZWINT (ZW10 interacting kinetochore protein)

Identifier: GO:0098813
Parent terms: is a chromosome segregation
Child terms with annotated genes: sister chromatid segregation (104); meiotic chromosome segregation (45); spindle elongation (8); chromosome movement towards spindle pole (4); metaphase chromosome alignment (65)
